Gene list: insulin receptor signaling pathway (GO:0008286)
Species: Danio rerio
Database: FishEnrichr library GO Biological Process GeneRIF
Set type: genes linked to the term through PubMed papers that mention both

Genes (9):
lepr igf2b 192346 lepb igf1 egfra igf2a lepa ghrb
